Organism: Mus musculus
Source: Enrichr library MGI Mammalian Phenotype Level 4 2024
Set type: genes associated with a phenotype
Resource: http://www.informatics.jax.org/

Genes (28):
Nox1, Esr1, Smyd3, Spp1, Npr1, Gucy1a1, Kcnj2, Cbs, Lmna, Ddah1, Adipoq, Ptger2, Ece1, Cav1, Zfp36, Gata5, Pecam1, Gucy1b1, Vim, Chrm5, Nos3, Rora, Trpv4, Ido1, Ahcy,
Apoe, P2rx4, Poldip2

Gene set: Abnormal Vasodilation MP:0001613
